Organism: Homo sapiens
Source: Harmonizome dataset TISSUES Text-mining Tissue Protein Expression Evidence Scores
Set type: tissue
Association: protein-tissue associations from automated text-mining of biomedical literature
Measurement: association by text-mining

Genes (20):
HSF2, HCCS, HSPA1B, DDX6, HSPA1A, REV3L, HSF1, SERPINA2, GOLPH3, LDHB, SP6, KCNQ1, LDHA, NFAT5, TGFB2, TF, NANOG, PRNP, FUT4, NES

Gene set: blastocyte
An undifferentiated embryonic cell. (BRENDA Tissue and Enzyme Source Ontology, BTO_0003882)
